Disease: Sensorineural hearing loss, bilateral
Species: Homo sapiens
Database: DisGeNET, all sources
UMLS: C0452138
Class: Disease or Syndrome

Score 0.3 or more (7):
OTOF, GJB2, STRC, GSDME, MYO1C, MYO6, MYO7A

Score 0.1 to 0.3 (106):
COCH ATP6V1B1 COL11A2 TECTA S1PR2 USH1C CIB2 GJB6 CLDN14 WHRN MYO15A CABP2 MYO3A TRPV4 CDH23 PCDH15 DIAPH3 TMC1 OTOA MARVELD2 LRTOMT SLC17A8 MSRB3 TPRN ILDR1
OTOG CEACAM16 PJVK GATA3 SLC26A4 ACO2 ACOX1 ACTG1 ARSA BRAF COL2A1 COL4A5 DSPP ERCC2 ERCC3 FUS GP1BA GP1BB GTF2E2 IGF1 ITGA2 ITGA2B ITGB3 KCNE1 KCNJ10
KCNQ1 MITF MT-TC MT-CO1 MT-CO2 MT-CO3 MT-CYB MT-ND1 MT-ND5 MT-ND6 MT-TF MT-TK MT-TL1 MT-TQ MT-TS1 MT-TS2 MT-TV MT-TW POLG POU3F4 DNAJC3 PSAP VCP RNF113A TP63
SQSTM1 TUBB3 CHSY1 POGZ TARDBP HAAO COG4 RTTN TBK1 ATP6V0A4 IARS2 TWNK TBC1D24 NARS2 MYH14 DCAF17 COA8 MARS2 ADAMTSL1 SLC52A3 CATSPER2 LOXHD1 DNAJC19 CD109 MPLKIP
POLR3H C9orf72 LHFPL5 CHCHD10 GTF2H5 GRXCR2

Score below 0.1, mostly text-mined (4):
- SIX1 (SIX homeobox 1)
- SOX10 (SRY-box transcription factor 10)
- LHX3 (LIM homeobox 3)
- SLC26A5 (solute carrier family 26 member 5)
